Gene set: PMC8409086-JEV2-10-e12138-s003.xlsx-HEK Full lists-HEK scUCF EPHA3
Species: Homo sapiens
Database: Enrichr library Rummagene kinases
Study: PMC8409086
Set type: gene sets mined from supplementary tables of open-access papers
Resource: https://rummagene.com/

Genes (870):
GGCT, SAR1B, RAB13, GLIPR2, KRT16, PAICS, GPM6A, CHMP4BP1, TMED9, YWHAG, SCAMP1, RPL11, HSPA5, INSR, SNX3, ARF6, CLEC3B, CHMP4B, RNPEP, HEBP1, TOLLIP, CDK5, GOLGA7, ITGA6, NRAS,
ABHD14B, MAPK1, PPIL1, CRYZ, PSMA4, RANGAP1, MYG1, ABI1, PCBP2, HSP90B2P, DCTN3, LIN7C, KRT10, RHOG, APRT, CSNK1G3, SNRPD3, HSPH1, VPS35, RAB34, CAPZB, ALCAM, ACAT2, RALY, MACF1,
STOM, BLVRA, RPLP0P6, NID1, RAP1BL, DDX3X, PSMD3, TOM1L1, PSMC5, CCT4, PSMA1, CLU, TNC, EHD1, SLC39A6, SEC22B, YWHAE, NME2, ELOB, STMN1, ITGB1, UCHL3, LLGL1, RNH1, DYNC1H1,
RPS6, CST3, LAMA1, RAD50, NAA15, GNA11, HSPA9, EPB41L2, PYCR3, APOE, TKT, YWHAH, RPL7A, ITCH, UBE2L3, FASN, ILF3, PRMT1, DRG2, FKBP4, EEF1G, RPS18, HSPA4, NDNF, AKAP12,
SETSIP, RHOB, RPL10A, SDK2, TARS1, CD63, UBE2K, PSMA5, SCRIB, MEAK7, SNRPD1, PRKDC, BSG, CANX, LRATD2, SLC12A2, LYN, GJC1, AP1G1, DYNC1LI1, STIP1, NUBP2, RAB39A, CCT2, MACROH2A1,
SUPT16H, STRAP, UMPS, EEF2, RAB7A, RAB4A, ARPC4, RAB6C, MYO1B, IQGAP1, NCAM1, CAP1, PLXNB2, STX7, EZR, GALK1, AFDN, GALM, GDI1, VAT1, DHX9, SLC7A5, XRCC5, TRAPPC3, YWHAQ,
SLC44A2, ITGA3, GLO1, TAOK1, CXADR, HNRNPA1, HNRNPA1L3, IGSF3, ALDOA, PRKAG1, TUBA1B, KRT5, GNB1, CDH2, HSP90AA4P, FLNA, ATP5F1B, ACLY, PGK1, RPL4, OLA1, MCAM, CD2AP, TALDO1, SMPDL3B,
PCBP1, M6PR, ACTN4, IDH1, KIF23, DNM2, RPS3, ACTR3, GNB2, CTNNA1, P4HB, SLC16A1, HPRT1, ATP6AP2, RPL18, CPNE1, SERPINB6, PCNA, ALDH9A1, DIP2B, RPS25, VPS4A, PGLS, PITPNB, RPS2,
BAG6, KRT2, PSMD7, RPL12, RPL17, VPS28, MYL12B, MCM6, DHX15, NSF, LSR, VIM, SHMT1, CNTN1, YWHAB, BZW1, MYL12A, HSPA4L, ISOC1, RPS26P11, RCC2, OTUB1, C4B, ANXA2P2, IARS1,
ITGA1, KCTD12, RAP2C, DARS1, RBP4, RAB10, RPL3, RPL24, COPA, VDAC1, UCHL1, PI4KA, ACTB, BUB3, RPS26, RAB2A, LAMB1, PVR, RPS9, PSMB4, NUDT5, TXN, SLC2A3, HBA1, PHB2,
SNRNP40, CNP, NAMPT, COPS4, HNRNPK, EIF5AL1, NME1-NME2, RPS20, EIF3E, NPEPPS, RPL27A, HSP90AA1, H1-3, COPB2, PRDX2, PTP4A1, SNAP29, ZC3HAV1, SYNGR1, INPP5A, AHCY, HNRNPC, MYH10, COPB1, ARL2,
PARP1, BPNT1, RPS16, IGF2BP1, RAB5C, RRM1, LGALS3BP, ARF3, NONO, GNAS, VPS26A, GSTM3, PLS3, CPE, CDK2, RPL8, ILF2, BAG2, EIF4A3, RUVBL1, EPRS1, KRT1, LAMA4, PHB1, CDK1,
EIF2S3B, CYRIB, HNRNPCL1, MAP2K1, TUBB2B, PPIB, ATP6V0A1, CD81, CYSTM1, ATIC, AKR7A3, TMED10, NCSTN, GNAI2, IPO5, SRI, PSMD13, NUDC, SLC38A1, HSPD1, VAMP8, FN1, BOLA2B, TSPAN14, RRAS2,
EIF2S1, PSMD2, MOB1A, PYGB, EIF3B, PPP1CA, CBR1, CCT8, HNRNPA2B1, DCXR, RAC1, PGAM1, COPS8, KPNB1, RPL13A, MCM7, TLN1, IDE, GAPDH, TENM3, ENO1, DDX17, RFC4, PRPF19, CPNE8,
FERMT2, NID2, SLC7A1, YBX1, HSP90AB1, RPL22, ETF1, EIF3F, AARS1, VPS4B, RPS8, AP1M1, CKB, ALDOC, GNG12, PPAT, RALA, RPS15A, NCS1, CSNK2A3, RAB23, CCT5, GANAB, EIF3M, NAA50,
TAGLN2, RPL15, VCL, LAMP1, ERLIN2, PKM, GRB2, ANXA11, CCT3, PYGL, RAB18, PSMB1, YES1, EPHA2, LAMA5, RAB1B, FARSB, ACO1, GJA1, THBS1, NCKAP1, NDRG1, PRDX6, PA2G4, VPS25,
SYNGR2, CSTB, NUCLEOLIN, PRPS1, SNRNP200, VCP, PARK7, COL18A1, C4B_2, PSMD1, ATP2B1, PDCD6IP, RPL13, RPL21, CSPG4, CPNE3, RPL7, HBA2, OCLN, RPLP0, ANXA1, AKR7A2, NAPA, RPS27, PRDX5,
UBE2N, SLC6A15, ARF4, NHERF1, MSN, EIF3L, LAMC1, H3-5, ADGRL2, WDR18, CCT6A, AK1, RPA1, LYPLA1, GNAO1, CHORDC1, ANXA5, EPHB2, MAT2A, LRRC40, HSPBP1, CPVL, MOV10, RPL6, SLC3A2,
IGSF8, C3, GNAI1, H2BC5, PABPC1, SNAP23, ATP2B4, CD151, EDIL3, HSPE1, SERPINC1, RUVBL2, EIF2S3, PPP2R1A, SLC5A6, ARPC2, EEF1A1, VARS1, HNRNPM, PSMD14, ACTN1, RAB11B, PSMC4, BASP1, PSMB5,
PTGES3, PABPC3, ROCK1, RAC3, BROX, HNRNPCL2, COTL1, PTPRF, MBLAC2, RP2, RPL9, CLDN6, VTA1, FABP5P3, PDCD5, HSP90AB3P, BOLA2, CLIC4, AP2B1, DDAH2, PTGFRN, NOTCH2, LDHB, LAMTOR1, DSG2,
WDR77, CDK4, GPC4, FBLN1, DRG1, AP2A2, CAD, PNP, AIMP1, CSNK2A1, PSMA6, CNNM3, RPSA, RPS7, PMVK, EEF1A1P5, CSE1L, EPB41, KIAA0319L, RPS3A, GNPDA1, CSNK1A1, ITIH2, AKR1B1, CMTM6,
SET, A2M, PRMT5, EHD4, HBB, CDKN2A, DNAJC5, ALB, PGAM4, SHISA2, GLRX3, MPZL1, CPD, F5, XRCC6, SMC4, PDZD11, CTNNB1, SLC2A14, CD276, DLG3, MAP4K4, STXBP3, PIN1, SRC,
CHMP1A, STX4, AP2M1, PSMD8, HNRNPD, GSN, KPNA2, TSPAN6, DDX1, GDI2, VCAN, EIF3A, LRRC57, SLC6A8, ITGA2, TBCA, HBD, PFAS, CALR, IPO7, RAN, KRT6A, PSMD11, GPI, GNAI3,
TPM3, PRPSAP2, IGF1R, KRT6B, USP5, PSMB2, RPLP2, TUBB4B, HINT1, RPL23, GLA, HSP90B1, MSH2, SRP68, DTYMK, YKT6, RANBP1, RPS13, H2AJ, RCC1, EIF3C, AKR7L, TOP1, NECTIN2, C4A,
EIF3I, PSAT1, ANXA7, RPS11, EIF3CL, YWHAZ, RAB38, RHOA, UBB, FDPS, AFP, SLC44A1, CHMP2B, ACSL4, TRIP13, GIPC1, PCBD1, ANXA2, MYL6, ADSL, PPA1, DDX39B, NRP1, CFL1, ARRDC1,
PSMB6, RAB14, CD47, ESD, RPS4X, RPL30, MCM2, ASNS, DSTN, PSMD6, DDB1, MFGE8, RBBP7, NMT1, COL6A1, PFKP, SF3B1, LDHA, EIF4A2, CSNK2A2, PGD, PRKAR2A, AHSA1, SLC39A14, DNAJC7,
ARL3, GNB4, KRT9, ATP6V0D1, PLXNA1, PSME3, PHGDH, SCAMP3, ARL6, TSG101, NEDD4L, HNRNPU, IMPDH2, CLIC1, PDCD10, NAP1L1, EEF1D, RHEB, ANXA6, CLTC, PSMC3, ATP1A1, GNAQ, RAB6A, EEF1B2,
NTPCR, SLC39A10, RSU1, PRDX1, ADAM10, BLMH, CDC42, RAB21, UBE2NL, MCM5, AASDHPPT, PPP2R2A, CALM1, HSPA8, ACTR2, CASK, YARS1, MARCKS, IGF2R, F11R, RPS5, TXNDC17, KIF5B, HNRNPCL4, SEC11A,
VAMP7, GOT1, CCT7, RDX, XPO7, ABCF1, CHMP6, SLK, EPB41L3, CTNND1, PSMA3, EFR3A, PDIA3, RPL35A, AHSG, EIF3H, NACA, CACYBP, CAPZA1, RPL14, F2, TPI1, WDR1, DNAJA1, RTCB,
KRAS, PPID, NAA10, SRM, LGALS3, ATP6V1A, NME1, FMNL2, RFC2, RPL18A, TUBB, FAM171A2, TOP2A, HNRNPA1L2, NANS, SDCBP, PTPA, LNPEP, ATP5F1A, TCP1, CNDP2, FAM234A, CAND1, TSPAN9, VDAC2,
FSCN1, AHNAK, MDH1, ITGA5, ABCE1, HDAC2, ACP1, RPL5, TFRC, PAFAH1B3, FLOT2, RAB6D, NME2P1, AP2A1, SND1, IST1, SLC2A1, AKR1A1, PRKACA, CD55, EFTUD2, CORO1C, NEDD8, MYH9, ACOT7,
TNPO1, ARF5, PTK7, CYFIP1, IRS4, VAMP3, KRT14, FABP5, EPHA7, CACNA2D1, UBA1, EIF4A1, HSPA1B, RARS1, DIRAS1, HINT3, PEBP1, CAB39, EEF1E1, SF3B3, SORT1, PACSIN2, RAP1B, CD9, PAFAH1B1,
RACK1, DUSP3, SMC2, MYO1D, XPO1, KRT6C, PPIA, NF2, RPSA2, GART, SNX2, UBE2M, MVB12B, LTF, ARPC1A, PPP2CA, PCLO, COPS6, GSTP1, PSMC2, JUP, ARL1, CADM1, GSTO1, RALB,
SRP72, PSMD12, CTPS1, RAB35, HSPG2, MYO1C, RPS17, PSMA7, MTHFD1, RPL27, UTRN, GABARAPL2, ARHGDIA, PDCD6, SYPL1, H3-3A, CARHSP1, ATP1B1, H2AZ2, ITGAV, ANXA4, SLC29A1, EFNB1, SH3GL1, GNA13,
RPS23, EIF4H, UBE2L5, DDX5, ATP1B3, PSMC6, PSMC1, EIF5A, RPS12, PACSIN3, RAB1C, WDR6, CEP55, SLC1A5, PFN1, RPS14, FLOT1, MAPK3, RAB22A, PFDN2
